Relations of Homo sapiens LINC00652 in MSigDB transcription factor motif sets, through Pathway Commons

LINC00652 has its expression controlled by PAX4; PITX2; STAT5A; STAT5B.